Organism: Homo sapiens
Source: Enrichr library Elsevier Pathway Collection
Set type: genes taking part in a curated pathway
Resource: http://www.transgene.ru/disease-pathways/

Genes (19):
MAPK3 MAP2K1 ITPR1 NRIP1 MAP2K2 PTGER2 BTC EREG GNAS RAF1 CREB1 GJA1 EGFR MAPK14 MAPK1 RASGRF1 LHCGR AREG RASGRP1

Gene list: Luteinizing Hormone in Oocyte Meiotic Resumption
